# OSBP2

Organism: Homo sapiens
Source: miEAA, NPInter mature

microRNAs (6):
hsa-miR-370-3p hsa-miR-363-5p hsa-miR-25-3p hsa-miR-92a-1-5p hsa-miR-367-3p hsa-miR-92b-3p
